STK32A (Homo sapiens): relations recorded in MSigDB transcription factor motif sets

STK32A has its expression controlled by ESRRA; SF1; TCF3.